Gene set: aktpkb
Species: Homo sapiens
Database: Harmonizome dataset GeneRIF Biological Term Annotations
Set type: biological term
Association: gene-biological term associations from literature-supported statements describing functions of genes
Measurement: association by literature curation

Genes (30):
AKT1, CCND1, CD58, CDKN1A, CSNK2A1, HIF1A, IGF1, IGFBP4, IGFBP5, IRS2, ITGB1, MAP2K1, MAPK1, MAPKAP1, MDM2, MTOR, PECAM1, PIK3CG, PIK3R1, POSTN, PRKDC, PSMC3, PTEN, PTPRQ, RICTOR,
SETDB1, STAT5A, TNK2, TP53, TP53RK
